Set: plumbagin
Species: Homo sapiens
Database: Harmonizome dataset GeneRIF Biological Term Annotations
Description: A naphthoquinone that is 1,4-naphthoquinone in which the hydrogens at positions 2 and 5 are substituted by methyl and hydroxy groups, respectively. (Chemical Entities of Biological Interest Ontology, CHEBI_8273)
Set type: biological term
Association: gene-biological term associations from literature-supported statements describing functions of genes
Measurement: association by literature curation

Genes (7):
NFKB1 TNF TNFRSF10A STAT3 TNFRSF10B PTPN6 PTGS2
